# protein domain specific binding

Organism: Escherichia coli K-12
Source: Gene Ontology annotations
Aspect: molecular function
Evidence codes: IPI physical interaction

Binding to a specific domain of a protein.

Genes annotated directly (11):
- nusA (transcription termination/antitermination protein NusA): enables, IPI with UniProtKB:P03045 PMID:9659923
- cheW (chemotaxis protein CheW): enables, IPI with tsr PMID:18931127
- hslV (peptidase component of the HslVU protease): enables, IPI with hslU PMID:10693812
- tonB (Ton complex subunit TonB): enables, IPI with fepA PMID:15644214; IPI with btuB PMID:15644214; IPI with fhuA PMID:15644214
- fepA (ferric enterobactin outer membrane transporter): enables, IPI with tonB PMID:15644214
- fhuA (ferrichrome outer membrane transporter/phage receptor): enables, IPI with tonB PMID:15644214
- btuB (cobalamin outer membrane transporter): enables, IPI with tonB PMID:15644214
- tolA (Tol-Pal system protein TolA): enables, IPI with UniProtKB:P08083 PMID:11099384
- tolB (Tol-Pal system periplasmic protein TolB): enables, IPI with UniProtKB:P09883 PMID:12054823
- grpE (nucleotide exchange factor GrpE): enables, IPI with dnaK PMID:9103205
- hslU (ATPase component of the HslVU protease): enables, IPI with hslV PMID:10693812

Further genes annotated to more specific terms (3):
- ompF (outer membrane porin F)
- clpX (ATP-dependent Clp protease ATP-binding subunit ClpX)
- rhlB (ATP-dependent RNA helicase RhlB)

Identifier: GO:0019904
Synonyms: protein domain-specific binding
Parent terms: is a protein binding
Child terms with annotated genes: disordered domain specific binding (4)
